Organism: Pseudomonas aeruginosa PAO1
Source: Gene Ontology annotations
Aspect: molecular function
Evidence codes: IEA electronic annotation

Genes annotated directly (1):
- PA5079 (D-tyrosyl-tRNA(Tyr) deacylase): enables, IEA

GO term: Ser(Gly)-tRNA(Ala) hydrolase activity
Catalysis of the hydrolysis of misacylated Ser-tRNA(Ala) and Gly-tRNA(Ala).
Identifier: GO:0043908
Synonyms: Ser(Gly)-tRNAAla hydrolase activity
Parent terms: is a carboxylic ester hydrolase activity; is a catalytic activity, acting on a tRNA
